Organism: Homo sapiens
Source: CellMarker 2.0
Tissue: Prostate
Condition: Prostate Cancer

Marker genes (5):
- N-cadherin: experiment (PMID 33795839)
- EPCAM (epithelial cell adhesion molecule): experiment (PMID 33795839)
- E-cadherin: experiment (PMID 33795839)
- Vimentin: experiment (PMID 33795839)
- ZEB1 (zinc finger E-box binding homeobox 1): experiment (PMID 33795839)

Cell type: Mesenchymal cell, Prostate, Prostate Cancer
Cell Ontology: CL:0008019
Papers: Targeting the glucocorticoid receptor signature gene Mono Amine Oxidase-A enhances the efficacy of chemo- and anti-androgen therapy in advanced prostate cancer. Oncogene 2021 (PMID 33795839)
